# pulmonary valve development

Organism: Sus scrofa
Source: Gene Ontology annotations
Aspect: biological process
Evidence codes: IEA electronic annotation

The progression of the pulmonary valve over time, from its formation to the mature structure.

Genes annotated directly (2):
- TNFRSF1B (TNF receptor superfamily member 1B): involved in, IEA
- TNFRSF1A (TNF receptor superfamily member 1A): involved in, IEA

Further genes annotated to more specific terms (13):
HEYL, ADAMTS5, NOTCH1, SMAD2, JAG1, ADAMTS19, GJA5, ROBO2, SLIT2, STRA6, SMAD6, HEY2, TBX20

Identifier: GO:0003177
Parent terms: is a semi-lunar valve development
Child terms with annotated genes: pulmonary valve morphogenesis (13)
